Structure: immature Schwann cell
Species: Danio rerio
Database: Alliance of Genome Resources curated wild-type expression
Description: A glial cell that develops from a Schwann cell precursor. The immature Schwann cell is embedded among neurons (axons) with minimal extracellular spaces separating them from nerve cell membranes and has a basal lamina. Cells can survive without an axon present. Immature Schwann cell can be found communally ensheathing large groups of axons.
Identifier: ZFA:0001725
Parent terms: is a glial cell (sensu Vertebrata); part of peripheral nervous system
Aspect: zebrafish anatomy

Genes expressed here (3):
- adgrg6 (adhesion G protein-coupled receptor G6): (Pharyngula:Prim-5, RNA in situ) PMID:24067352
- foxd3 (forkhead box D3): (Pharyngula:Prim-5, RNA in situ) PMID:17258188; (Pharyngula:Prim-5, RNA in situ) PMID:24067352
- erbb3b (erb-b2 receptor tyrosine kinase 3b): (Pharyngula:Prim-15, RNA in situ) PMID:19745155
